# Rad51B-Rad51C-Rad51D-XRCC2 complex

Organism: Bos taurus
Source: Gene Ontology annotations
Aspect: cellular component
Evidence codes: IBA biological aspect of ancestor; IEA electronic annotation; ISS sequence or structural similarity

A DNA recombinase mediator complex that contains the Rad51 paralogs RAD51B, RAD51C, RAD51D, and XRCC2, or orthologs thereof.

Genes annotated directly (4):
- RAD51B (RAD51 paralog B): part of, IEA
- RAD51C (RAD51 paralog C): part of, IBA; IEA
- RAD51D (RAD51 paralog D): part of, ISS; IBA
- XRCC2 (X-ray repair cross complementing 2): part of, IEA

Identifier: GO:0033063
Synonyms: BCDX2 complex
Parent terms: is a DNA recombinase mediator complex; is a nuclear protein-containing complex
